Organism: Homo sapiens
Source: DisGeNET, curated associations
Class: Disease or Syndrome

Associated genes (11):
- TMEM67 (transmembrane protein 67): score 0.51; CTD; 1 papers
- UMOD (uromodulin): score 0.34; GENOMICS_ENGLAND; 1 papers
- ANKS6 (ankyrin repeat and sterile alpha motif domain containing 6): score 0.31; CTD; 1 papers
- INS (insulin): score 0.30; CTD; 1 papers
- SDCCAG8 (SHH signaling and ciliogenesis regulator SDCCAG8): score 0.30; CTD; 1 papers
- SEC61A1 (SEC61 translocon subunit alpha 1): score 0.30; GENOMICS_ENGLAND; 1 papers
- DNAJB11 (DnaJ heat shock protein family (Hsp40) member B11): score 0.30; GENOMICS_ENGLAND; 1 papers
- IFT80 (intraflagellar transport 80): score 0.30; CTD; 1 papers
- ALG8 (ALG8 alpha-1,3-glucosyltransferase): score 0.30; GENOMICS_ENGLAND; 1 papers
- FAT4 (FAT atypical cadherin 4): score 0.30; CTD; 1 papers
- ALG9 (ALG9 alpha-1,2-mannosyltransferase): score 0.30; GENOMICS_ENGLAND; 1 papers

Disease: Cystic Kidney Diseases
UMLS: C1691228
